Organism: Gallus gallus
Source: Gene Ontology annotations
Aspect: biological process
Evidence codes: IEA electronic annotation

Genes annotated directly (3):
- DDR2L (discoidin domain receptor tyrosine kinase 2 like): involved in, IEA
- FGFR4 (fibroblast growth factor receptor 4): involved in, IEA
- DDR2 (discoidin domain receptor tyrosine kinase 2): involved in, IEA

Further genes annotated to more specific terms (6):
FAP GDPD2 MELTF RLTPR TGFB2 TIMP3

GO term: regulation of extracellular matrix disassembly
Any process that modulates the rate, frequency or extent of extracellular matrix disassembly. Extracellular matrix disassembly is a process that results in the breakdown of the extracellular matrix.
Identifier: GO:0010715
Synonyms: regulation of extracellular matrix breakdown; regulation of extracellular matrix degradation
Parent terms: is a regulation of extracellular matrix organization
Regulates: regulates extracellular matrix disassembly
Child terms with annotated genes: negative regulation of extracellular matrix disassembly (3); positive regulation of extracellular matrix disassembly (4)
